Organism: Homo sapiens
Source: miEAA, GO Annotations indirect mature

microRNAs (117):
- hsa-miR-1-3p
- hsa-miR-106a-5p
- hsa-miR-106b-5p
- hsa-miR-1226-3p
- hsa-miR-1227-3p
- hsa-miR-124-3p
- hsa-miR-1273h-5p
- hsa-miR-1286
- hsa-miR-130b-3p
- hsa-miR-1324
- hsa-miR-140-3p
- hsa-miR-148a-3p
- hsa-miR-149-3p
- hsa-miR-17-5p
- hsa-miR-193b-3p
- hsa-miR-197-3p
- hsa-miR-208a-3p
- hsa-miR-208b-3p
- hsa-miR-20a-5p
- hsa-miR-20b-5p
- hsa-miR-218-5p
- hsa-miR-2392
- hsa-miR-24-3p
- hsa-miR-25-3p
- hsa-miR-26b-5p
- hsa-miR-27a-3p
- hsa-miR-27b-3p
- hsa-miR-30b-3p
- hsa-miR-30c-1-3p
- hsa-miR-30c-2-3p
- hsa-miR-3122
- hsa-miR-3160-3p
- hsa-miR-3165
- hsa-miR-32-5p
- hsa-miR-34a-5p
- hsa-miR-34b-3p
- hsa-miR-3605-5p
- hsa-miR-3609
- hsa-miR-3614-5p
- hsa-miR-363-3p
- hsa-miR-363-5p
- hsa-miR-3652
- hsa-miR-3658
- hsa-miR-3667-5p
- hsa-miR-367-3p
- hsa-miR-3689a-3p
- hsa-miR-3689b-3p
- hsa-miR-3689c
- hsa-miR-383-3p
- hsa-miR-3913-5p
- hsa-miR-4272
- hsa-miR-4284
- hsa-miR-432-5p
- hsa-miR-4325
- hsa-miR-4329
- hsa-miR-4430
- hsa-miR-4433a-3p
- hsa-miR-4487
- hsa-miR-449b-3p
- hsa-miR-4505
- hsa-miR-450a-1-3p
- hsa-miR-4524a-3p
- hsa-miR-4524b-3p
- hsa-miR-455-3p
- hsa-miR-4640-5p
- hsa-miR-4722-5p
- hsa-miR-4726-5p
- hsa-miR-4728-5p
- hsa-miR-4768-3p
- hsa-miR-4794
- hsa-miR-4796-3p
- hsa-miR-483-5p
- hsa-miR-484
- hsa-miR-485-5p
- hsa-miR-499a-5p
- hsa-miR-5000-5p
- hsa-miR-5186
- hsa-miR-519a-3p
- hsa-miR-519b-3p
- hsa-miR-519c-3p
- hsa-miR-519d-3p
- hsa-miR-526b-3p
- hsa-miR-548ah-5p
- hsa-miR-548ao-3p
- hsa-miR-550b-2-5p
- hsa-miR-558
- hsa-miR-5580-5p
- hsa-miR-561-5p
- hsa-miR-5693
- hsa-miR-5787
- hsa-miR-6089
- hsa-miR-625-5p
- hsa-miR-6499-3p
- hsa-miR-6500-3p
- hsa-miR-6513-5p
- hsa-miR-6516-5p
- hsa-miR-664a-5p
- hsa-miR-6745
- hsa-miR-6779-5p
- hsa-miR-6780a-5p
- hsa-miR-6785-5p
- hsa-miR-6788-5p
- hsa-miR-6799-5p
- hsa-miR-6842-3p
- hsa-miR-6871-5p
- hsa-miR-6883-5p
- hsa-miR-6884-5p
- hsa-miR-6894-5p
- hsa-miR-7106-5p
- hsa-miR-7703
- hsa-miR-7977
- hsa-miR-873-5p
- hsa-miR-887-5p
- hsa-miR-889-5p
- hsa-miR-92a-3p
- hsa-miR-92b-3p
- hsa-miR-93-5p

microRNA set: base conversion or substitution editing (GO:0016553)
